Organism: Saccharomyces cerevisiae
Source: TFLink, small-scale evidence (part 1 of 2)

Targets (234):
- YEF3: Identification by mass spectrometry [Yeastract]; PMID 27373166, 24170807
- ILV2: Identification by mass spectrometry [Yeastract]; PMID 27373166, 24170807
- RPS24B: Identification by mass spectrometry [Yeastract]; PMID 27373166, 24170807
- TPS1: Identification by mass spectrometry [Yeastract]; PMID 27373166, 24170807
- SND3: Identification by mass spectrometry [Yeastract]; PMID 27373166, 24170807
- TSA1: Identification by mass spectrometry,array technology/partial DNA sequence identification by hybridization,chromatin immunoprecipitation array,chromatin immunoprecipitation assay,electrophoretic mobility shift assay [Yeastract]; PMID 12399584, 16313629, 17965252, 10347154, 15343339, 20385592 and 5 more
- THS1: Identification by mass spectrometry [Yeastract]; PMID 27373166, 24170807
- DNM1: experimental interaction detection [Yeastract]; PMID 10347154, 24170807
- IDP1 (isocitrate dehydrogenase (NADP(+)) IDP1): Identification by mass spectrometry [Yeastract]; PMID 27373166, 24170807
- RPL28: Identification by mass spectrometry [Yeastract]; PMID 27373166, 24170807
- ADH1: Identification by mass spectrometry,array technology/partial DNA sequence identification by hybridization [Yeastract]; PMID 20385592, 27373166, 24170807
- RPL10: Identification by mass spectrometry [Yeastract]; PMID 27373166, 24170807
- RAS2: Identification by mass spectrometry,chromatin immunoprecipitation array [Yeastract]; PMID 19487574, 12399584, 15343339, 27373166, 24170807
- RPG1 (translation initiation factor eIF3 core subunit a): Identification by mass spectrometry [Yeastract]; PMID 27373166, 24170807
- POR1: Identification by mass spectrometry,array technology/partial DNA sequence identification by hybridization [Yeastract]; PMID 20385592, 27373166, 24170807
- SEC53: Identification by mass spectrometry [Yeastract]; PMID 27373166, 24170807
- ZEO1: Identification by mass spectrometry,chromatin immunoprecipitation array [Yeastract]; PMID 15343339, 27373166, 24170807
- RPL9A (60S ribosomal protein uL6 RPL9A): Identification by mass spectrometry [Yeastract]; PMID 27373166, 24170807
- YHB1: Identification by mass spectrometry,array technology/partial DNA sequence identification by hybridization [Yeastract]; PMID 24170807, 27373166, 16880382
- TRP5: Identification by mass spectrometry [Yeastract]; PMID 27373166, 24170807
- SSE1: Identification by mass spectrometry [Yeastract]; PMID 27373166, 24170807
- RPS16B: Identification by mass spectrometry [Yeastract]; PMID 27373166, 24170807
- SUB2: Identification by mass spectrometry [Yeastract]; PMID 27373166, 24170807
- RTN1: Identification by mass spectrometry [Yeastract]; PMID 27373166, 24170807
- ADK1: Identification by mass spectrometry [Yeastract]; PMID 27373166, 24170807
- CPR1: Identification by mass spectrometry,array technology/partial DNA sequence identification by hybridization,chromatin immunoprecipitation array [Yeastract]; PMID 19487574, 12399584, 15343339, 27373166, 16880382, 24170807
- FRS2 (phenylalanine--tRNA ligase subunit alpha): Identification by mass spectrometry,chromatin immunoprecipitation array [Yeastract]; PMID 19487574, 15343339, 27373166, 24170807
- ARC1: Identification by mass spectrometry,array technology/partial DNA sequence identification by hybridization [Yeastract]; PMID 24170807, 20385592, 27373166, 16880382
- NCP1: Identification by mass spectrometry,array technology/partial DNA sequence identification by hybridization,chromatin immunoprecipitation array [Yeastract]; PMID 19487574, 12399584, 15343339, 27373166, 16880382, 24170807
- FAS1 (tetrafunctional fatty acid synthase subunit FAS1): Identification by mass spectrometry [Yeastract]; PMID 27373166, 24170807
- FUM1: Identification by mass spectrometry,array technology/partial DNA sequence identification by hybridization [Yeastract]; PMID 20385592, 27373166, 24170807
- DAK1: experimental interaction detection [Yeastract]; PMID 11078740, 24170807
- TIF3: Identification by mass spectrometry,array technology/partial DNA sequence identification by hybridization [Yeastract]; PMID 20385592, 27373166, 24170807
- ASC1: Identification by mass spectrometry [Yeastract]; PMID 27373166, 24170807
- ALD6: Identification by mass spectrometry,chromatin immunoprecipitation array [Yeastract]; PMID 19487574, 27373166, 24170807
- AAT2: Identification by mass spectrometry [Yeastract]; PMID 27373166, 24170807
- ADE12: Identification by mass spectrometry [Yeastract]; PMID 27373166, 24170807
- YNL134C: array technology/partial DNA sequence identification by hybridization,experimental interaction detection [Yeastract]; PMID 24170807, 11078740, 16880382
- OCH1: array technology/partial DNA sequence identification by hybridization,chromatin immunoprecipitation array,electrophoretic mobility shift assay,northern blot,nuclease assay,tag visualisation by enzyme assay [Yeastract]; PMID 19487574, 19304952, 12399584, 17965252, 15343339, 20385592 and 3 more
- GCD11: Identification by mass spectrometry [Yeastract]; PMID 27373166, 24170807
- GLY1: Identification by mass spectrometry,chromatin immunoprecipitation array [Yeastract]; PMID 19487574, 15343339, 27373166, 24170807
- VAS1: Identification by mass spectrometry [Yeastract]; PMID 27373166, 24170807
- UBA1: Identification by mass spectrometry,experimental interaction detection [Yeastract]; PMID 11078740, 27373166, 24170807
- TRX2: array technology/partial DNA sequence identification by hybridization,chromatin immunoprecipitation array,electrophoretic mobility shift assay,northern blot [Yeastract]; PMID 9118942, 19304952, 10394911, 10930459, 10347154, 15343339 and 3 more
- ADO1: Identification by mass spectrometry,chromatin immunoprecipitation array [Yeastract]; PMID 19487574, 27373166, 24170807
- PDC1: Identification by mass spectrometry [Yeastract]; PMID 27373166, 24170807
- RPS4B: Identification by mass spectrometry [Yeastract]; PMID 27373166, 24170807
- ERG10: Identification by mass spectrometry [Yeastract]; PMID 27373166, 24170807
- SAM1: Identification by mass spectrometry,array technology/partial DNA sequence identification by hybridization [Yeastract]; PMID 20385592, 27373166, 24170807
- FBA1 (fructose-bisphosphate aldolase FBA1): Identification by mass spectrometry [Yeastract]; PMID 27373166, 24170807
- HIS4: Identification by mass spectrometry [Yeastract]; PMID 27373166, 24170807
- RPS2: Identification by mass spectrometry [Yeastract]; PMID 27373166, 24170807
- TSA2: array technology/partial DNA sequence identification by hybridization,chromatin immunoprecipitation array,experimental interaction detection,northern blot,tag visualisation by enzyme assay [Yeastract]; PMID 10347154, 15343339, 20385592, 16880382, 11821410, 12614847 and 2 more
- SAC6: Identification by mass spectrometry [Yeastract]; PMID 27373166, 24170807
- PST2: Identification by mass spectrometry [Yeastract]; PMID 27373166, 24170807
- SOD2: array technology/partial DNA sequence identification by hybridization,chromatin immunoprecipitation array,experimental interaction detection [Yeastract]; PMID 24170807, 10347154, 19487574, 16880382
- SHM2: Identification by mass spectrometry,experimental interaction detection [Yeastract]; PMID 11078740, 27373166, 24170807
- GAS1: Identification by mass spectrometry,chromatin immunoprecipitation array [Yeastract]; PMID 12399584, 27373166, 24170807
- RPS9B: Identification by mass spectrometry [Yeastract]; PMID 27373166, 24170807
- ACO2: Identification by mass spectrometry [Yeastract]; PMID 27373166, 24170807
- HXK2: Identification by mass spectrometry [Yeastract]; PMID 27373166, 24170807
- PDA1 (pyruvate dehydrogenase (acetyl-transferring) subunit E1 alpha): Identification by mass spectrometry [Yeastract]; PMID 27373166, 24170807
- STI1 (Hsp90 cochaperone STI1): Identification by mass spectrometry [Yeastract]; PMID 27373166, 24170807
- RPL12B (60S ribosomal protein uL11 RPL12B): Identification by mass spectrometry [Yeastract]; PMID 27373166, 24170807
- DYS1: Identification by mass spectrometry [Yeastract]; PMID 27373166, 24170807
- TEF4 (translation elongation factor EF1B gamma): Identification by mass spectrometry,array technology/partial DNA sequence identification by hybridization [Yeastract]; PMID 20385592, 27373166, 24170807
- GSH1: array technology/partial DNA sequence identification by hybridization,chromatin immunoprecipitation array,northern blot,tag visualisation by enzyme assay [Yeastract]; PMID 19487574, 12399584, 18206664, 10347154, 24170807, 19503593
- RPL16A: Identification by mass spectrometry [Yeastract]; PMID 27373166, 24170807
- FRD1: Identification by mass spectrometry [Yeastract]; PMID 27373166, 24170807
- CYS3: array technology/partial DNA sequence identification by hybridization,experimental interaction detection [Yeastract]; PMID 10347154, 20385592, 24170807
- TRX1: array technology/partial DNA sequence identification by hybridization,chromatin immunoprecipitation array,electrophoretic mobility shift assay,northern blot [Yeastract]; PMID 9118942, 19304952, 10394911, 10930459, 10347154, 15343339 and 3 more
- EGD1: Identification by mass spectrometry [Yeastract]; PMID 27373166, 24170807
- SPE3: Identification by mass spectrometry [Yeastract]; PMID 27373166, 24170807
- TYS1: Identification by mass spectrometry,array technology/partial DNA sequence identification by hybridization [Yeastract]; PMID 20385592, 27373166, 24170807
- PAB1: Identification by mass spectrometry [Yeastract]; PMID 27373166, 24170807
- WTM1: Identification by mass spectrometry [Yeastract]; PMID 27373166, 24170807
- SSA1: Identification by mass spectrometry,chromatin immunoprecipitation array,electrophoretic mobility shift assay,northern blot,tag visualisation by enzyme assay [Yeastract]; PMID 19487574, 10347154, 27373166, 10888672, 24170807
- UTH1: array technology/partial DNA sequence identification by hybridization,chromatin immunoprecipitation array,reverse transcription pcr [Yeastract]; PMID 12399584, 15343339, 20385592, 16880382, 24170807, 19503593 and 1 more
- KAP123: Identification by mass spectrometry [Yeastract]; PMID 27373166, 24170807
- RDL1: Identification by mass spectrometry [Yeastract]; PMID 27373166, 24170807
- LEU2: Identification by mass spectrometry,array technology/partial DNA sequence identification by hybridization [Yeastract]; PMID 20385592, 27373166, 24170807
- LYS9: Identification by mass spectrometry [Yeastract]; PMID 27373166, 24170807
- BFR1: Identification by mass spectrometry [Yeastract]; PMID 27373166, 24170807
- RPL9B (60S ribosomal protein uL6 RPL9B): Identification by mass spectrometry [Yeastract]; PMID 27373166, 24170807
- ATP2: Identification by mass spectrometry [Yeastract]; PMID 27373166, 24170807
- RPS6B: Identification by mass spectrometry,chromatin immunoprecipitation array [Yeastract]; PMID 19487574, 27373166, 24170807
- RPL30: Identification by mass spectrometry [Yeastract]; PMID 27373166, 24170807
- YNK1: Identification by mass spectrometry [Yeastract]; PMID 27373166, 24170807
- RPP2B (ribosomal protein P2 RPP2B): Identification by mass spectrometry [Yeastract]; PMID 27373166, 24170807
- HSP12: array technology/partial DNA sequence identification by hybridization,chromatin immunoprecipitation array,experimental interaction detection,northern blot [Yeastract]; PMID 19487574, 16880382, 10888672, 11078740, 24170807, 19503593
- ILV5: Identification by mass spectrometry [Yeastract]; PMID 27373166, 24170807
- YDR341C: Identification by mass spectrometry [Yeastract]; PMID 27373166, 24170807
- RPL1B: Identification by mass spectrometry [Yeastract]; PMID 27373166, 24170807
- RPL12A: Identification by mass spectrometry,chromatin immunoprecipitation array [Yeastract]; PMID 19487574, 27373166, 24170807
- ATP1: Identification by mass spectrometry,chromatin immunoprecipitation array [Yeastract]; PMID 19487574, 15343339, 27373166, 24170807
- PDI1: Identification by mass spectrometry [Yeastract]; PMID 27373166, 24170807
- RPL7A (60S ribosomal protein uL30 RPL7A): Identification by mass spectrometry,chromatin immunoprecipitation array [Yeastract]; PMID 19487574, 15343339, 27373166, 24170807
- PMA1: Identification by mass spectrometry,chromatin immunoprecipitation array [Yeastract]; PMID 15343339, 27373166, 24170807
- CRN1: Identification by mass spectrometry [Yeastract]; PMID 27373166, 24170807
- LYS20: Identification by mass spectrometry,array technology/partial DNA sequence identification by hybridization,chromatin immunoprecipitation array,experimental interaction detection [Yeastract]; PMID 19487574, 10347154, 15343339, 20385592, 27373166, 24170807
- HSC82 (Hsp90 family chaperone HSC82): Identification by mass spectrometry [Yeastract]; PMID 27373166, 24170807
- ERG13: Identification by mass spectrometry,array technology/partial DNA sequence identification by hybridization [Yeastract]; PMID 24170807, 27373166, 16880382
- TRR1: array technology/partial DNA sequence identification by hybridization,northern blot [Yeastract]; PMID 9118942, 10930459, 10347154, 20385592, 16880382, 24170807
- SSZ1: Identification by mass spectrometry [Yeastract]; PMID 27373166, 24170807
- TDH2: Identification by mass spectrometry,array technology/partial DNA sequence identification by hybridization,chromatin immunoprecipitation array [Yeastract]; PMID 19487574, 20385592, 27373166, 24170807
- ACO1: Identification by mass spectrometry,chromatin immunoprecipitation array [Yeastract]; PMID 19487574, 15343339, 27373166, 24170807
- CDC48: experimental interaction detection [Yeastract]; PMID 11078740, 24170807
- RPP0: Identification by mass spectrometry,array technology/partial DNA sequence identification by hybridization [Yeastract]; PMID 20385592, 27373166, 24170807
- HXK1: Identification by mass spectrometry,chromatin immunoprecipitation array [Yeastract]; PMID 19487574, 27373166, 24170807
- ORA1: Identification by mass spectrometry [Yeastract]; PMID 27373166, 24170807
- ZUO1: Identification by mass spectrometry,array technology/partial DNA sequence identification by hybridization [Yeastract]; PMID 20385592, 27373166, 24170807

Transcription factor: SKN7 (kinase-regulated stress-responsive transcription factor SKN7)
